Organism: Homo sapiens
Source: miEAA, GO Annotations indirect mature

microRNAs (5):
hsa-miR-3145-3p hsa-miR-484 hsa-miR-548m hsa-miR-6500-3p hsa-miR-1255b-2-3p

microRNA set: mitochondrial translational initiation (GO:0070124)
